Inflammation
Homo sapiens, DisGeNET, curated associations

UMLS: C0021368
Class: Pathologic Function

Associated genes (127):
- CRP (C-reactive protein): score 0.60; CTD; 3 papers
- TNF (tumor necrosis factor): score 0.60; CTD; 15 papers
- IL1B (interleukin 1 beta): score 0.57; CTD; 9 papers
- IL6 (interleukin 6): score 0.57; CTD; 11 papers
- PTGS2 (prostaglandin-endoperoxide synthase 2): score 0.57; CTD; 3 papers
- MIF (macrophage migration inhibitory factor): score 0.56; CTD; 1 papers
- TLR2 (toll like receptor 2): score 0.56; CTD; 1 papers
- ICAM1 (intercellular adhesion molecule 1): score 0.55; CTD; 2 papers
- IL10 (interleukin 10): score 0.55; CTD; 1 papers
- CCL2 (C-C motif chemokine ligand 2): score 0.54; CTD; 3 papers
- BDNF (brain derived neurotrophic factor): score 0.53; CTD; 1 papers
- IL1RN (interleukin 1 receptor antagonist): score 0.52; CTD; 1 papers
- PPARG (peroxisome proliferator activated receptor gamma): score 0.52; CTD; 2 papers
- TRPV1 (transient receptor potential cation channel subfamily V member 1): score 0.52; CTD; 2 papers
- BDKRB2 (bradykinin receptor B2): score 0.51; CTD; 1 papers
- FGF2 (fibroblast growth factor 2): score 0.51; CTD; 1 papers
- NGF (nerve growth factor): score 0.51; CTD; 1 papers
- TAC1 (tachykinin precursor 1): score 0.51; CTD; 4 papers
- PTGES (prostaglandin E synthase): score 0.51; CTD; 1 papers
- CALCA (calcitonin related polypeptide alpha): score 0.50; CTD; 1 papers
- PTGER4 (prostaglandin E receptor 4): score 0.50; CTD; 1 papers
- CXCL8 (C-X-C motif chemokine ligand 8): score 0.40; CTD; 2 papers
- TGFB1 (transforming growth factor beta 1): score 0.38; CTD; 2 papers
- LEP (leptin): score 0.37; CTD; 2 papers
- IFNG (interferon gamma): score 0.36; CTD; 3 papers
- ADIPOQ (adiponectin, C1Q and collagen domain containing): score 0.36; CTD; 1 papers
- HMOX1 (heme oxygenase 1): score 0.35; CTD; 4 papers
- IL17A (interleukin 17A): score 0.35; CTD; 1 papers
- TLR4 (toll like receptor 4): score 0.35; CTD; 4 papers
- F2RL1 (F2R like trypsin receptor 1): score 0.34; CTD; 2 papers
- HMGB1 (high mobility group box 1): score 0.34; CTD; 5 papers
- MMP9 (matrix metallopeptidase 9): score 0.34; CTD; 2 papers
- MPO (myeloperoxidase): score 0.33; CTD; 5 papers
- SOD1 (superoxide dismutase 1): score 0.33; CTD; 1 papers
- VEGFA (vascular endothelial growth factor A): score 0.33; CTD; 1 papers
- PARP1 (poly(ADP-ribose) polymerase 1): score 0.32; CTD; 1 papers
- AGER (advanced glycosylation end-product specific receptor): score 0.31; CTD; 1 papers
- AHR (aryl hydrocarbon receptor): score 0.31; CTD; 2 papers
- APOA1 (apolipoprotein A1): score 0.31; CTD; 1 papers
- BDKRB1 (bradykinin receptor B1): score 0.31; CTD; 1 papers
- LTB4R (leukotriene B4 receptor): score 0.31; CTD; 1 papers
- CSF2 (colony stimulating factor 2): score 0.31; CTD; 1 papers
- F2R (coagulation factor II thrombin receptor): score 0.31; CTD; 1 papers
- CXCR3 (C-X-C motif chemokine receptor 3): score 0.31; CTD; 1 papers
- IL13 (interleukin 13): score 0.31; CTD; 1 papers
- IDO1 (indoleamine 2,3-dioxygenase 1): score 0.31; CTD; 1 papers
- LCN2 (lipocalin 2): score 0.31; CTD; 1 papers
- LTF (lactotransferrin): score 0.31; CTD; 1 papers
- MMP2 (matrix metallopeptidase 2): score 0.31; CTD; 1 papers
- NOS2 (nitric oxide synthase 2): score 0.31; CTD; 2 papers
- TNFRSF11B (TNF receptor superfamily member 11b): score 0.31; CTD; 1 papers
- PLAUR (plasminogen activator, urokinase receptor): score 0.31; CTD; 1 papers
- PPARA (peroxisome proliferator activated receptor alpha): score 0.31; CTD; 1 papers
- TIMP1 (TIMP metallopeptidase inhibitor 1): score 0.31; CTD; 1 papers
- UCN (urocortin): score 0.31; CTD; 1 papers
- SCGB1A1 (secretoglobin family 1A member 1): score 0.31; CTD; 1 papers
- TNFSF15 (TNF superfamily member 15): score 0.31; CTD; 1 papers
- PROCR (protein C receptor): score 0.31; CTD; 1 papers
- TLR9 (toll like receptor 9): score 0.31; CTD; 1 papers
- TSLP (thymic stromal lymphopoietin): score 0.31; CTD; 1 papers
- NLRP3 (NLR family pyrin domain containing 3): score 0.31; CTD; 2 papers
- ASIC2 (acid sensing ion channel subunit 2): score 0.30; CTD; 1 papers
- ASIC1 (acid sensing ion channel subunit 1): score 0.30; CTD; 1 papers
- AGT (angiotensinogen): score 0.30; CTD; 4 papers
- AKT1 (AKT serine/threonine kinase 1): score 0.30; CTD; 2 papers
- ANGPT1 (angiopoietin 1): score 0.30; CTD; 1 papers
- STS (steroid sulfatase): score 0.30; CTD; 1 papers
- ATP7B (ATPase copper transporting beta): score 0.30; CTD; 1 papers
- CASP1 (caspase 1): score 0.30; CTD; 1 papers
- CCK (cholecystokinin): score 0.30; CTD; 1 papers
- CD3E (CD3 epsilon subunit of T-cell receptor complex): score 0.30; CTD; 1 papers
- CHRNA4 (cholinergic receptor nicotinic alpha 4 subunit): score 0.30; CTD; 1 papers
- CHRNB2 (cholinergic receptor nicotinic beta 2 subunit): score 0.30; CTD; 1 papers
- COL2A1 (collagen type II alpha 1 chain): score 0.30; CTD; 2 papers
- CRHR2 (corticotropin releasing hormone receptor 2): score 0.30; CTD; 1 papers
- EDN1 (endothelin 1): score 0.30; CTD; 1 papers
- EFNB1 (ephrin B1): score 0.30; CTD; 1 papers
- EGR1 (early growth response 1): score 0.30; CTD; 1 papers
- EIF4EBP1 (eukaryotic translation initiation factor 4E binding protein 1): score 0.30; CTD; 1 papers
- EPO (erythropoietin): score 0.30; CTD; 1 papers
- GALNS (galactosamine (N-acetyl)-6-sulfatase): score 0.30; CTD; 1 papers
- GATA3 (GATA binding protein 3): score 0.30; CTD; 1 papers
- CXCL2 (C-X-C motif chemokine ligand 2): score 0.30; CTD; 1 papers
- IL1A (interleukin 1 alpha): score 0.30; CTD; 2 papers
- IRF7 (interferon regulatory factor 7): score 0.30; CTD; 1 papers
- JAK2 (Janus kinase 2): score 0.30; CTD; 1 papers
- MVK (mevalonate kinase): score 0.30; CTD; 1 papers
- MYD88 (MYD88 innate immune signal transduction adaptor): score 0.30; CTD; 1 papers
- NPPB (natriuretic peptide B): score 0.30; CTD; 1 papers
- OXT (oxytocin/neurophysin I prepropeptide): score 0.30; CTD; 1 papers
- ABCB4 (ATP binding cassette subfamily B member 4): score 0.30; CTD; 1 papers
- PTPN1 (protein tyrosine phosphatase non-receptor type 1): score 0.30; CTD; 1 papers
- RORC (RAR related orphan receptor C): score 0.30; CTD; 1 papers
- CCL3 (C-C motif chemokine ligand 3): score 0.30; CTD; 1 papers
- CCL4 (C-C motif chemokine ligand 4): score 0.30; CTD; 1 papers
- CCL11 (C-C motif chemokine ligand 11): score 0.30; CTD; 1 papers
- SLC22A5 (solute carrier family 22 member 5): score 0.30; CTD; 1 papers
- STAT3 (signal transducer and activator of transcription 3): score 0.30; CTD; 3 papers
- SULT2B1 (sulfotransferase family 2B member 1): score 0.30; CTD; 1 papers
- TF (transferrin): score 0.30; CTD; 1 papers
- TFRC (transferrin receptor): score 0.30; CTD; 1 papers
- TGFA (transforming growth factor alpha): score 0.30; CTD; 1 papers
- TNFAIP3 (TNF alpha induced protein 3): score 0.30; CTD; 1 papers
- TP73 (tumor protein p73): score 0.30; CTD; 1 papers
- TSC2 (TSC complex subunit 2): score 0.30; CTD; 1 papers
- ZFP36 (ZFP36 zinc finger CCCH-type): score 0.30; CTD; 1 papers
- KYNU (kynureninase): score 0.30; CTD; 1 papers
- TRPA1 (transient receptor potential cation channel subfamily A member 1): score 0.30; CTD; 1 papers
- ASIC3 (acid sensing ion channel subunit 3): score 0.30; CTD; 1 papers
- PLAA (phospholipase A2 activating protein): score 0.30; CTD; 1 papers
- WDR1 (WD repeat domain 1): score 0.30; CTD; 1 papers
- NR1H4 (nuclear receptor subfamily 1 group H member 4): score 0.30; CTD; 1 papers
- SH2B3 (SH2B adaptor protein 3): score 0.30; CTD; 1 papers
- MASP2 (MBL associated serine protease 2): score 0.30; CTD; 1 papers
- DUSP10 (dual specificity phosphatase 10): score 0.30; CTD; 1 papers
- TREX1 (three prime repair exonuclease 1): score 0.30; CTD; 1 papers
- IL17RA (interleukin 17 receptor A): score 0.30; CTD; 1 papers
- TBX21 (T-box transcription factor 21): score 0.30; CTD; 1 papers
- GAL (galanin and GMAP prepropeptide): score 0.30; CTD; 1 papers
- CLN6 (CLN6 transmembrane ER protein): score 0.30; CTD; 1 papers
- SELENOS (selenoprotein S): score 0.30; CTD; 1 papers
- UCN3 (urocortin 3): score 0.30; CTD; 1 papers
- IFNL3 (interferon lambda 3): score 0.30; CTD; 1 papers
- MIR21 (microRNA 21): score 0.30; CTD; 1 papers
- MIR217 (microRNA 217): score 0.30; CTD; 1 papers
- MIR22 (microRNA 22): score 0.30; CTD; 1 papers
- MIR34A (microRNA 34a): score 0.30; CTD; 1 papers
